Organism: Homo sapiens
Source: SignatureDB (Staudt laboratory)

Genes (225):
- AATF
- ABHD2
- ACVRL1
- ADRM1
- AGFG2
- AHSA1
- AK2
- ALDH4A1
- AMD1
- ARF1
- ARSG
- ASNS
- ATF5
- ATP1B3
- ATP5MC1
- ATP5MC3
- ATP6V0E1
- BCAP31
- BCS1L
- BMP1
- BTK
- BYSL
- C19orf44
- TMEM259
- TTI2
- CAPZA2
- CCNC
- CCT2
- CCT4
- CCT6A
- CCT6A3P
- CD47
- CDC25A
- CDK4
- CHUK
- COPB2
- COX7B
- CRYBB2
- CSE1L
- CTPS1
- CTSC
- CYB561
- CYCS
- DAP3
- DDX19B
- DDX21
- DDX3X
- DHCR24
- DHX30
- DLD
- EBNA1BP2
- EBP
- EFEMP2
- EIF2B2
- EIF2B4
- EIF2S1
- EIF4G1
- EIF4G2
- EMG1
- EMP3
- ETF1
- ETFA
- EXTL3
- FAM89B
- TSLIG3A
- FARSA
- FASN
- FEZ2
- GARS1
- GAS5
- GCDH
- GLO1
- GM2A
- GORASP2
- GOT2
- GSPT1
- GTF2A2
- GTF3C1
- HBB
- HCCS
- PUDP
- HIGD2A
- HMHB1
- HSD17B10
- HSP90B1
- HSPA4
- HSPA8
- HSPA9
- HSPE1
- HYOU1
- MRPL58
- ID2
- IDH3B
- IFFO1
- IFI30
- IGFBP7
- IMP4
- ITFG2
- KDM8
- JTB
- KAT2A
- KPNA3
- LIMK2
- LPCAT1
- LRRC32
- LUC7L3
- MANF
- MAPKAPK3
- MARS1
- MLF2
- MLLT11
- MMP15
- MORF4L2
- MRGPRF
- MRPL12
- MRPS11
- MRPS12
- MTDH
- NAA10
- NARS1
- NDUFA9
- NDUFS3
- NFASC
- NME1
- NOP56
- NPM3
- NUP98
- NXF1
- P2RY11
- PA2G4
- PDIA6
- PFDN6
- PFKM
- PGK1
- PHB1
- PICALM
- PIPSL
- PLCD3
- PNP
- POLA2
- POLQ
- POLR2J
- POP7
- PPIB
- PPIF
- PPP2R2A
- DESI2
- DESI1
- PRDX3
- PRMT1
- PRPF19
- PRPF40A
- PSMC2
- PSMD5
- PSMD8
- PTBP1
- PTDSS1
- PTGDS
- PTGES3
- PTPN1
- RAB14
- RAB1A
- RABEPK
- RABGGTB
- RAC1
- RAE1
- RARS1
- RBBP6
- RCC1
- REST
- RPAIN
- RPL8
- RRP1B
- RRP7A
- RRP9
- RTCA
- S100A3
- SDC2
- SF3A3
- SIT1
- SLC1A5
- SLC29A1
- SLC39A14
- SNRPC
- SQLE
- SRGAP1
- SRM
- SSBP1
- STIP1
- STRA13
- TARDBP
- TARS1
- TATDN2
- TBC1D24
- ELOA
- TCP1
- TFRC
- TGDS
- TIMM17A
- TIMM44
- TMED2
- TMEM109
- TMEM63A
- TNPO1
- TOM1L1
- TRAP1
- TRIB1
- TSR1
- TXNL4A
- UBA7
- UBE2L3
- UCHL5
- UCK2
- UNC50
- USP10
- VTI1A
- BUD23
- WDR18
- WDR37
- WNT10B
- XBP1
- XPO6
- YARS1
- ZPR1
- ZNF593

Set: RAPAMYCIN BJAB DOWN
